REACTOME_ANTIMICROBIAL_MECHANISM_OF_IFN_STIMULATED_GENES
Mus musculus, MSigDB 2026.2.Mm, Reactome pathways

Antimicrobial mechanism of IFN-stimulated genes

Exact source: R-MMU-1169410

Members (96):
Abce1, Adar, Arih1, Becn1, Cdk1, Cenps, Cenpx, Chuk, Dhx9, Dnajc3, Dus2, Eif2ak2, Eif4a1, Eif4a2, Eif4a3, Eif4e, Eif4e2, Eif4e3, Eif4g1, Eif4g2, Eif4g3, Faap100, Faap20, Faap24, Fanca,
Fancb, Fancc, Fance, Fancf, Fancg, Fancl, Fancm, Flnb, Fnta, Furin, Gbp2, Gbp5, Hspa1a, Hspa1b, Hspa1l, Hspa2, Hspa8, Ikbkb, Ikbkg, Ilf2, Ilf3, Irf3, Isg15, Map2k6, Mapk3,
Mapt, Mavs, Mx2, Nck1, Nedd4, Npm1, Oasl1, Pde12, Pggt1b, Plcg1, Ppm1b, Ppp2ca, Ppp2cb, Ppp2r1a, Ppp2r1b, Ppp2r5a, Prkra, Ptpn2, Rigi, Rnasel, Snca, Sphk1, Stat3, Tarbp2, Trim25,
Trp53, Tuba1a, Tuba1b, Tuba1c, Tuba3a, Tuba3b, Tuba4a, Tuba8, Tubal3, Tubb1, Tubb2a, Tubb2b, Tubb3, Tubb4a, Tubb4b, Tubb6, Uba7, Ube2e1, Ube2l6, Ube2n, Usp18
